GO term: regulation of apoptosis involved in tissue homeostasis
Species: Sus scrofa
Database: Gene Ontology annotations
Description: Any process that modulates the occurrence or rate of cell death by apoptosis that results in the maintenance of the steady-state number of cells within a tissue.
Identifier: GO:0060785
Parent terms: is a regulation of apoptotic process; part of homeostasis of number of cells within a tissue
Aspect: biological process
Evidence codes: IEA electronic annotation

Genes annotated directly (1):
- XIAP (X-linked inhibitor of apoptosis): involved in, IEA
